# UUUGUGC

Organism: Homo sapiens
Source: miEAA, miRBase Seed family mature

microRNAs (1):
- hsa-miR-2113
